GO term: negative regulation of autophagy of mitochondrion
Species: Saccharomyces cerevisiae S288C
Database: Gene Ontology annotations
Description: Any process that stops, prevents or reduces the frequency, rate or extent of mitochondrion degradation by autophagy.
Identifier: GO:1903147
Parent terms: is a negative regulation of autophagy; is a regulation of autophagy of mitochondrion
Regulates: negatively regulates autophagy of mitochondrion
Child terms with annotated genes: negative regulation of mitophagy (5)
Aspect: biological process
Evidence codes: IMP mutant phenotype

Genes annotated directly (1):
- AIM25 (Aim25p): involved in, IMP PMID:27922823

Further genes annotated to more specific terms (5):
- UBP3 (mRNA-binding ubiquitin-specific protease UBP3)
- PAF1 (Paf1p)
- PPG1 (putative serine/threonine-protein kinase PPG1)
- BRE5 (Bre5p)
- CTR9 (Ctr9p)
